Organism: Homo sapiens
Source: DIANA-TarBase v9

Targets supported by Chimeric fragments (16):
AQR BBS10 DEDD HIVEP1 IER5 MYCN NDUFA7 OSBPL8 PPP2R2A RFK RNF10 SAE1 SIRT1 ZFTA ZMAT3 ZNRF3

Targets supported by Chimeric fragments, HITS-CLIP (4):
TWF1, QSER1, CAP1, PTP4A1

Targets supported by Chimeric fragments, HITS-CLIP, Microarrays, PAR-CLIP (1):
SEC23A

Targets supported by Chimeric fragments, HITS-CLIP, PAR-CLIP (19):
BBX CALM2 CLASP1 CSNK1A1 DST E2F3 ELAVL1 HMGA2 IPO7 KIF13A KIF5B LDLR MAPK1 PTAR1 RAB11FIP1 RIF1 SNX5 TGIF1 UHMK1

Targets supported by Chimeric fragments, Microarrays, PAR-CLIP (3):
FAM50B LCOR CMPK1

Targets supported by Chimeric fragments, PAR-CLIP (21):
ADAM9 BLCAP C2CD2 CDKN1A CNOT6 FAM169A FBXO5 INTS14 MMD MRPL42 PDIK1L POGK RAB12 RAB5IF SACS SCAF8 SH3BP4 SRRM2 STK4 TMEM68 WDR1

Targets supported by HITS-CLIP (624):
PCDHGA10, LSM7, USP33, KLF3, HECTD1, RHOB, CDK12, UBE2W, AHCYL1, CNOT11, DKK3, USP12, ZSWIM6, PRR7, ARHGEF10, TBC1D17, HDAC4, FANCD2, ATG14, TACC1, OGT, ZNF142, IST1, ONECUT2, IKBKB,
PCDHGC3, PBX3, PCDHGB2, PHLPP2, MMP24, RSPRY1, LDLRAP1, COPB1, KIAA1549, TMEM181, ACSL3, PDK2, TUBB, ITM2B, HERC2, SNX17, PIK3C2B, ADAM23, WNT7A, CPNE4, ZBTB41, C5orf34, DHX29, DLAT, DKK1,
PHC2, PIGK, STK40, DDX5, MEF2C, PCDHGC5, MGME1, BTBD3, MYC, ZBTB47, CDC25A, GGA2, CEP192, MYBL1, LBR, CDK8, QKI, EP400, KIF5C, UTP15, ZNF146, SLC2A4, BZW1, ROR1, KDM5C,
ADRB1, TRPM7, HADHA, MARCHF5, IMMT, ATP2B1, CPSF6, SLC16A7, PDIA5, NPTX1, PDHX, HNRNPUL2, GPBP1L1, LMBR1L, TRAM1, TES, TP53INP2, KRIT1, STARD4, DGLUCY, SCHIP1, UBR4, IRS2, BHLHE40, CDC50A,
CAPNS1, ORC3, GSKIP, NCAM1, SDCBP, CLPTM1L, PRKDC, CYFIP1, DIABLO, LSG1, SLC25A40, TMBIM4, SMCHD1, SSH3, ASCC3, C3, WDR35, ADAMTS5, MARCHF3, KLHL24, GOLM1, TRIM24, BCOR, PPP1R3C, LOC128092252,
HMGB2, ABCB1, CDK13, PTPRG, PDE3A, PRPF40A, KDM1B, EGFR, CHD1, MTF2, CIAO2A, DYNC1LI1, CRADD, ENSG00000283761, VASH1, VPS26A, UBXN7, DOCK1, ZNF207, EFEMP1, SLK, PCDHGB3, LPP, B3GLCT, CYTH3,
TANC1, NECAB1, PRKCZ, SYAP1, NUP98, NT5C3A, ENSG00000286235, CD47, GPX1, MFF, IGSF3, OTULIN, C6orf62, UBR3, TM9SF3, WEE1, SPPL2A, MITF, ESYT2, MEGF9, SPTAN1, TCERG1, ITPR1, SNF8, SRP54,
STK26, HIC1, SLC7A6, HNRNPC, EYA4, SMAD2, TMF1, ICE1, NOD1, CNEP1R1, PCDHGA8, RICTOR, SOD2, DCAF6, ENSG00000285283, CCN2, TM2D1, YIPF6, JUN, OTX1, PHKA1, TTC21B, KICS2, NISCH, COL12A1,
FUT4, ZNF335, NUSAP1, FUS, PTBP3, GPT2, CLPTM1, ATRNL1, NOL9, MKRN1, EEF2, ZC3H11A, ANLN, KANK1, STK17B, SS18L1, FRYL, EFNA5, COPA, CTDSPL, TTN, SF3A1, GOT1, GHITM, PFKM,
DSC3, GFM2, GNPDA1, PCDHGB7, PHTF2, EPM2AIP1, RPL13A, TANC2, PCDH7, DHX40, PPP2R3B, USP24, MYG1, COL4A2, TM9SF2, RCAN1, LOC128031832, DMXL2, KIF18A, DIXDC1, MYL3, CEBPZ, BACE2, NCK1, LCLAT1,
NECAP1, TNKS2, TXNRD1, DSP, MYOM2, NNT, MYBPC3, A2M, MTUS1, PPP1R12A, IGF2BP1, KBTBD11-OT1, RYR2, OBSL1, CLCN4, DLD, ZNF570, ATP2A2, WNK2, YWHAZ, CCDC25, GCN1, TRIM8, NFYC, RIMOC1,
AGGF1, ITPR2, MRE11, SERPINB6, NAA16, SFT2D1, UBE2K, DGKH, ANKRD17, GABPB1, SLC38A10, EIF2AK1, PNRC2, PLD1, COA6, PXN, NLK, SF3B4, ZBTB39, CUL4A, MCM7, STXBP1, UTRN, THAP12, PGM2L1,
CCDC141, RCN2, CDYL, ENSG00000256861, GNAI2, ZBED6, SPAG9, NCAPH, RALGAPB, DOCK5, DCTN5, TCEAL4, SPART, FILIP1, POMK, IQCJ-SCHIP1, PSMD5, SS18, PCDHGA7, ZBTB6, INO80, CEP68, XPO7, CMYA5, HAUS8,
PCDHGA5, STX3, YWHAQ, MSANTD4, RELA, TTC28, CTR9, OPA1, TCF4, NHLRC3, PCDHGB4, PNRC1, MORC3, PALM2AKAP2, ZFYVE21, RDH10, RCN1, MAPK9, HIPK3, FAM219B, CSE1L, AKAP6, ZNF639, DOCK9, SNRPN,
STRN3, ANTXR1, MYOM3, AATF, PCDHGA4, PGAP4, TLE4, CEMIP2, PRDX3, SIK1, AFAP1, AIMP2, SATB2, ZNF703, NUP85, PNPT1, MDM2, XRN2, CREBRF, MACO1, TIAL1, OXCT1, HEBP2, YLPM1, PIP5K1A,
CFL2, AEBP1, PPFIBP1, SLC30A7, EIF3A, SUN1, SOAT1, KAT2B, PCDHGC4, UBQLN1, ADCY6, ZBTB43, MBNL2, PCDHGB1, ELK3, FNDC3B, VPS13B, MAP1A, COX10, GSPT1, CRCP, ARID5B, CFLAR, MYO16, KIAA1549L,
FAM8A1, STK38L, SENP5, YAF2, TRIO, RETREG1, CAB39, RAB23, ZKSCAN1, NDRG2, SENP6, HACD1, USP15, AFTPH, PDLIM3, NDFIP1, PGRMC1, ECT2, PTBP2, SKI, EN2, ST8SIA2, NOL11, FAM76A, PKIA,
PCDHGA3, TFG, PPP1R10, ACLY, AKIRIN2, PAM, ARHGEF7, MAN1A1, CTDSPL2, CLCN3, EI24, BRCC3, H1-0, ABHD13, SERINC1, ENSG00000228144, WNT5A, CASC3, ZFYVE9, ATXN1L, CCAR1, ACADVL, ANKRD13C, IFNAR1, ABCG1,
GNPTAB, GPRC5A, DDX41, PDIA6, CLK1, MNT, ANXA7, TNFSF10, PCDHGA1, GOLM2, NR3C1, ENSG00000290318, MN1, USP42, PATJ, PCDHGB5, LEMD3, FOXO1, GPR137C, LSM6, MCM8, ZCCHC10, GBE1, CSTF3, ITGB5,
MED13, ATP1B3, KBTBD8, RC3H2, STX16, CAPRIN1, MT-CO3, TIMP3, NUDT3, SIK3, NCOA2, IGF1, FBXL17, RPL7L1, FHL1, ACTR10, NEDD1, ANAPC16, SECISBP2L, GINS4, HS3ST1, ADCY9, TMEM131L, STAG1, ANKZF1,
FOXQ1, RAF1, FXR2, ENSG00000256500, RIOX2, ENSG00000284946, TMOD3, PPIG, NPAS2, KLHL5, ECPAS, HNRNPF, MPP3, APLP2, ADPRS, VPS54, ZNF138, NEURL4, GPR107, LTN1, ETFA, AP3D1, PHKB, HPSE, PAFAH1B3,
VPS13D, ABCA1, IGFBP5, PHF3, PCDHGA12, PPP3CA, TNFSF9, PTPRO, STT3B, PCDHGA6, KIF21A, LYPD3, CILK1, FAM107B, TOP3A, PPP1CC, CSTF2T, FAM120A, CTSB, USP47, EEIG1, SKP2, PPM1H, ZNF469, RBM41,
NGLY1, LARP4B, LMBRD1, TRIB2, TBC1D4, RPRD1A, KIF2A, KDM7A, PCDHGA11, ZRANB1, EIF4G3, MDFIC, TNFAIP3, DSTN, FBXW2, PCDH18, GALNT18, MAT2A, CEP152, CHML, RNF217, INTS6, PCGF5, CLINT1, HOXA13,
MMS22L, MFSD11, FBN1, JAZF1, NPEPPS, STON1, SORBS2, DCAF11, PRKD3, KATNBL1, RAP2A, SCML1, PCDHGA9, TCEAL9, SMYD4, ZDHHC17, TMEM263, HGSNAT, NAB1, EIF4A2, HSPG2, SLC16A6, MYL6, AAK1, CCT8,
PTDSS2, PDGFRB, MLLT3, PCDHGA2, KIDINS220, ATP6V1A, AHNAK2, TRIM33, MATR3, DYNLL2, PUM2, TBL1XR1, ZNF827, UBN1, NOP9, BTAF1, ROBO1, IGF2R, OTUD7B, PAPOLA, ALCAM, BUD23, GFOD1, LARS1

Targets supported by HITS-CLIP, Luciferase Reporter Assay, PAR-CLIP, Western Blot, qPCR (1):
- CCND1 (cyclin D1)

Targets supported by HITS-CLIP, Microarrays (7):
- ARL13B (ARF like GTPase 13B)
- CYBRD1 (cytochrome b reductase 1)
- IRX5 (iroquois homeobox 5)
- MAP1B (microtubule associated protein 1B)
- NMI (N-myc and STAT interactor)
- RAB22A (RAB22A, member RAS oncogene family)
- SLC39A6 (solute carrier family 39 member 6)

Targets supported by HITS-CLIP, Microarrays, PAR-CLIP (6):
NFIB, TGFBR2, FZD6, KPNA5, TMEM267, LATS2

Targets supported by HITS-CLIP, PAR-CLIP (308):
ABCE1, ABL2, ACACA, ACTL6A, ADD1, ADNP, AFF4, AGO2, AHCTF1, AKAP11, ANK2, ANKRD52, AP1G1, AP3M1, API5, APP, APPBP2, ARF6, ARID4B, ASPM, ATAD2, ATF6B, ATOSB, ATP6V1B2, ATPAF1,
ATXN7L3, AURKB, B4GALT5, BAG2, BCL2L11, BCL7A, BMPR2, BNIP2, BTBD1, BTBD10, BTBD7, BTG1, C5orf15, C8orf34, CAMSAP2, CAND1, CANX, CAV1, CCND2, CCNT2, CD164, CDK6, CDV3, CELF1, CENPF,
CLSTN1, CLTC, CNOT1, CNOT4, CPEB2, CRIM1, CSNK2A1, CUL1, CUL3, DAP3, DCUN1D3, DDX17, DMXL1, DNAJA1, DROSHA, DUSP2, DUSP3, DYNC1LI2, DYRK1A, E2F5, EIF2S1, EIF3B, ENAH, EPC1, EPC2,
EPG5, EPHA2, ERBIN, ERGIC2, ETNK1, EVI5, EXPH5, FAABTP, FASTKD4, FAT1, FBXW11, FEM1C, FGD4, FGFR1OP2, FN1, FNDC3A, FOXM1, GATA6, GATAD2B, GBF1, GNA13, GNAI1, GOLGB1, GRB2, HECTD2,
HECTD4, HELZ, HERC1, HIF1AN, HIPK1, HNRNPM, HP1BP3, HSPA13, HSPA4, HUWE1, HYCC2, ICMT, IGF1R, IGFBP4, IRF9, ITGAV, ITGB8, ITPR3, ITPRID2, JAK1, JMY, JUNB, KAT6A, KBTBD6, KDM2A,
KIF1C, KLF11, KMT2C, LAMB2, LAPTM4A, LARP1, LARP4, LATS1, LGR4, LIFR, LIMA1, LMAN1, LOC128125816, LOC128125822, LRP1, LRP12, LSM14B, MACF1, MAP4, MARCHF7, MBNL3, MET, MICB, MIER3, MINDY2,
MLLT6, MOB1A, MOSPD2, MPZL1, MRPS23, MT-ND4L, MTPN, MYL12B, NACC2, NCAPD2, NCKAP1, NDUFAF3, NHLRC2, NIPBL, NKTR, NR2C2, NR2F2, NRIP1, NRP1, NUFIP2, NUP153, NUP205, OXR1, PABPC4, PAK2,
PALS1, PANK3, PAWR, PCDHGB6, PCNX1, PDLIM5, PEG10, PEX13, PFKP, PHC3, PHF12, PHLDA3, PIGA, PIGM, PIKFYVE, PJA2, PKD2, PKN2, PLAGL2, PLEC, POGZ, POLE3, POLK, POLQ, PON2,
PPIP5K2, PPM1A, PPP2CB, PPP4R3A, PRC1, PRPF8, PTPRJ, PXDN, RAB7A, RAD1, RAD23B, RAI1, RANBP2, RAPGEF2, RBBP6, RBBP7, RBM12B, REEP3, REEP4, RETREG3, REV3L, RGMB, RNF44, RO60, RPL37,
RPL4, RPP14, RPRD2, RPS6KA3, RTN4RL2, SAMD8, SAR1A, SDC1, SERP1, SLAIN2, SLC38A1, SLC38A2, SLC4A7, SLC71A1, SLC9A6, SMARCA2, SMARCA4, SMU1, SNTB2, SON, SOWAHC, SPRED1, SPTBN1, SPTLC1, SUCO,
SUZ12, SYDE1, SYNPO2, TAOK1, TARS1, TEAD1, TET3, TFAP4, THBS1, TMED10, TMEM167A, TMEM209, TMPO, TNFAIP1, TNFRSF12A, TNPO1, TNRC6B, TRIP12, TRPS1, TRUB1, TXNIP, UBAP2L, UBE3A, UBN2, UBP1,
UBR5, ULK1, USP1, USP34, VAPB, VEZT, VHL, VLDLR, VPS35, VTA1, WAPL, WASF1, WDFY2, WDR36, WDR45B, WFS1, WNK1, XPO1, YAP1, YOD1, YY1, ZBTB10, ZBTB34, ZBTB4, ZBTB5,
ZBTB7A, ZFAND5, ZKSCAN8, ZMPSTE24, ZNF254, ZNF292, ZNF644, ZNF670

Targets supported by Luciferase Reporter Assay (1):
- TAC1 (tachykinin precursor 1)

Targets supported by Luciferase Reporter Assay, PAR-CLIP (1):
LEFTY1

Targets supported by Luciferase Reporter Assay, PAR-CLIP, Western Blot, qPCR (1):
- AKT1 (AKT serine/threonine kinase 1)

Targets supported by Microarrays (92):
RTP4 MLC1 CABP7 PLD5 PRXL2A FETUB IL7 TMTC2 SCTR PRRT2 INPP5D UCHL1 SLCO1B3 COXFA4L3 LY6G5C MAGEH1 TEX30 EFR3B SLC44A5 EAF2 LHFPL5 GBP5 RNFT2 IFI44L RSAD2
IFI44 GUCY2D ANO3 SPP2 LHX2 LRRIQ3 IFI27 SAMD9L SIRPB2 IFIH1 LCA5 MX2 CXCL8 ACOT12 LPGAT1 SYT1 ARMCX2 PLAC1 FSTL5 SEMA3C TVP23B TSEN34 FBXO16 RNF149 BIRC3
CATSPERD MXI1 EPS8 DRAM1 GSTM1 MAGEA2B SLC18A3 CYB5R4 JAKMIP1 SERP2 ZNF25 CROT TRIM54 NEK10 SULT2B1 ANGPTL4 CDKN2C SYNC VSIG10L MAP9 NPY2R RAB32 RPA4 FANCD2OS IL6
TVP23C TMEM14A CXCL3 AKR1C4 LAMP3 ASCL1 PBK RNASE4 HTR6 DYRK4 LXN ADAM7 CASP1 BDKRB1 DDO IDO1 TCEAL1

Targets supported by Microarrays, PAR-CLIP (18):
ANKRD29, CCDC88A, CDS1, CEP290, CEP97, CUX1, DAZAP2, ESCO2, FYCO1, GNPDA2, MICA, PIK3CA, PIK3R3, RELL1, SAMTOR, TMEM50B, TMEM64, ZNF800

Targets supported by PAR-CLIP (1234):
ASB1, PPIB, TGFB2, PSMD2, SFT2D2, TGM2, DCAF16, RUSC1, FCHO2, FBXO33, CCNG2, KAT6B, FBXO10, PLAU, CCT2, MARVELD1, AKAP12, CCDC47, PLCXD2, NDST1, SMAD3, LDLRAD3, RUNX2, QDPR, WDR6,
BCAP31, CCDC32, EZH1, ARPC2, CAMSAP1, INHBA, MRPL35, SRF, H6PD, CDK2AP2, NAA50, MFAP5, ZNF224, ISOC2, TMEM107, HAUS5, RHOF, RBM23, ZCCHC2, ZFP36L1, ZNF250, DHX33, RABL6, MAP4K4, RAB8A,
ZNF106, RBM28, HR, CDK19, PDPR, PCNX2, CLIP4, TTC9, PTCH1, LRRTM4, NHSL2, SGPL1, FXR1, DYNC1H1, ATMIN, IL13RA1, SFSWAP, SNAPC2, IQCE, EMP2, GUCY1A2, PPP3R1, ZBTB18, SRPK1, ENPP5,
NDUFS1, USP32, BRI3BP, PDIA3, LRRC8D, LDAF1, ATF6, UBE2Q2, VAMP2, TNRC6A, ELOVL1, EFR3A, TERF2IP, MRPL43, FASTK, TPX2, EEIG2, CLNS1A, PTPRK, PTK2, GOLGA7, BRK1, TMEM9, SCAP, ATP6V0E1,
NETO2, BPTF, ZNF626, SLC35H1, ERC1, YIPF5, VEZF1, LEPROT, AKT2, MYH14, ZNF419, SESN2, TM4SF1, RNF13, LRIG1, PMEPA1, HNRNPH1, RNASEH2B, ZNF614, CNOT2, NRDC, MORF4L1, TULP4, CPEB3, URB2,
SGMS1, DDX6, YTHDF1, CTSC, VDR, BHLHE41, PPP1R12B, FOXP4, VCPKMT, MRPS35, SMC1A, NOMO1, LRATD1, MACC1, PES1, SNRNP200, NSD3, PRKAA2, ATP1A1, DOCK7, SLC39A9, HYKK, UBAP1, CBX6, TMEM165,
CNIH1, TK2, HIF1A, DSCC1, UBE3C, MED13L, INO80D, CPPED1, NPTN, ATF7, ZC3H12C, LRRC61, TOR1AIP1, ATP2C1, PLAGL1, FOXJ3, PEX26, DIAPH1, ATXN1, ZNF217, EMB, SALL1, KCTD20, CEBPZOS, DCBLD2,
SRSF11, MYLIP, CDT1, FAM110C, TLR1, NCKIPSD, ASPH, PRELID3B, PDCD2, TMEM117, ARF1, TRIM22, EIF4G2, SLC35B4, ATP11B, NHLH2, UBE2E2, MYD88, BAZ1B, ANGEL1, HNRNPA2B1, SALL3, TEX2, ZIC5, H4C3,
CCDC6, RNPEP, CENPH, UBAP2, KLHL26, OGFRL1, PSD3, CRK, RNH1, RBBP4, KLHL42, EIF4A3, NAA15, PPP1R18, ELL, KANSL3, CAPZA1, SLC5A3, MBIP, KXD1, GLT8D1, SP1, TOB1, ZFYVE16, METTL3,
EPS15, DHCR7, PRICKLE1, ANKHD1-EIF4EBP3, SHB, MCUR1, ITPK1, PRRC2C, ZNF764, INSR, SLC12A7, UNC50, IRF1, KPNA2, RAD54L, NARS1, USP22, GART, TMEM161A, ASAP1, CGN, DNAJB4, ARFGEF2, PRUNE2, PGBD4,
ZC3H14, PRKACB, LIN52, SLC41A1, KIFBP, BLOC1S6, GIPC2, METTL9, SC5D, KMT2A, MT-ND3, VMA21, KIF3B, KCTD10, FZD3, CCNE1, ARL10, BMS1, SQSTM1, BTG2, CABLES1, LMNB1, PTEN, ADORA2B, BAG6,
MSMO1, ABHD2, SNAI2, SUPT20H, MED14, PRDM6, NRBP1, UNKL, PSMF1, AEN, RNF26, ESF1, CAPRIN2, HAS3, SLC35A4, FAM86C1P, PLEKHM2, SPATA7, OTUB1, TUFM, GNAI3, MAST2, GLO1, SEC24A, RPN2,
STAT1, DNAJC9, INPP5E, PBRM1, CDCP1, OSMR, SOX4, FEZ2, RAD51AP1, SLC39A1, USP6NL, PNN, SBK1, BCL11A, RUFY2, MCL1, LASP1, PRXL2B, XIAP, USF3, MDC1, SHANK2, PKP1, KLF16, AP1M2,
SIPA1L1, E2F7, EXOC7, STOX2, AJUBA, LRRN1, AKAP17A, WARS1, BRWD1, PIAS2, DNAAF2, C15orf61, PCDHB2, HIVEP2, TRIM36, NAMPT, ZNHIT6, DNAJC5, PLIN2, SFPQ, FOSL1, MRTO4, TRIM11, RIC1, DNAJC18,
STXBP5, IKBIP, LTBR, DDX54, ULBP2, SCAMP5, TRAPPC5, DCP1A, SFXN1, ARHGAP32, KDM5B, PHLDA1, IRF2, CRTC2, MAML2, PPP1R21, SYNE1, NCS1, GATAD1, IER3, SLC52A2, LEFTY2, RAC1, RPS6KA4, SACK1H,
WDR77, KMT2E, DNMT1, OSBPL10, ATP13A3, TET1, ZNF385A, SIKE1, ACIN1, SUPT16H, HMG20B, NFIA, POLG, ELMO2, EIF4H, ITGA5, KIF14, WDR82, LRRC8A, TUSC2, ING1, RAB11FIP5, HEPHL1, CPNE3, DHPS,
CLHC1, NOMO3, PTPMT1, EXT1, MED28, ENSG00000173867, CREB1, SLC66A3, ARMC8, CDCA7, ZNF865, GDF11, CCNT1, USP31, CAPN2, AARS1, DHX32, ZBTB37, GTPBP1, NDUFA9, PELO, GRID2IP, GPR108, MTA2, NPLOC4,
NUCKS1, TNPO3, PNISR, ZSCAN31, DLC1, ZCCHC4, TMEM168, BAZ2B, STYXL1, ATP6V1D, SACK1F, NAP1L1, TONSL, TAPBP, PLS3, WWTR1, SOX11, FAM168B, RASAL2, FZD5, ARL6IP1, ITSN1, DNAJC13, FAM241A, SSR3,
EXD2, PPP1R15B, SOCS4, ASF1A, PRR11, IL17RD, SCYL2, GPAA1, ARAP3, DYRK2, FRS2, CARD8, TAF8, FAM199X, HSPA8, CEP43, SLITRK6, PROSER2, SERPINH1, SLC20A2, PSMC2, MCC, PLIN3, DDX51, GSTM3,
G3BP2, DOCK6, SCAMP1, VEGFA, SUV39H2, TUT4, CENPX, TAF10, LIF, CECR2, STX6, RAB10, SLC2A4RG, RNF180, HACD3, ORC4, NPAT, KANSL1, ZNF428, CSDE1, DEK, CLOCK, RNF139, VIRMA, BLTP2,
PURA, DCUN1D4, MIGA2, TSTD2, GNE, KMT2D, PKMYT1, CTSZ, B4GALT6, CEP85L, PRMT6, LRCH1, TMEM156, TRAF7, RMND5A, EPS15L1, POLR2M, LIN9, PRRC2A, DCAF12, UNC5D, SIRT5, NKX2-5, PAFAH1B1, ZNF197,
LAMP2, ZCCHC24, PRRG4, RBPJ, PNPO, GRB10, ZNF664, PCNA, NLRP10, PRKAR1A, ATP5F1B, ERI1, POC1B-GALNT4, U2SURP, SMURF2, LRP2, WDR26, VGLL4, EXOC8, JARID2, EPHA7, PGPEP1L, MPRIP, UBXN2A, KIRREL1,
AGAP1, NCLN, KIAA0825, AZIN1, WDR47, SNX27, AL035425.2, YTHDF3, ARHGAP5, GINS1, PXYLP1, KRT18, GUCY1A1, IFI30, PPP2CA, DNAJB9, CLSPN, SEMA7A, NIN, SPG7, TMOD2, CDC42BPA, ZBTB11, QRSL1, LZIC,
GNS, FURIN, SRPRB, ADGRL2, ZNF473, UBTF, ELAVL2, KRAS, AASDHPPT, ITGB4, MAP3K2, CCSAP, C6orf163, CEP250, TOB2, RAB11A, DPP8, FLNA, PXK, MAP3K9, COA5, NETO1, RPL27A, CMTR2, PRR14L,
BRD2, TKT, NRAS, SHOC2, CD274, DAD1, TRIM39-RPP21, NLE1, PLTP, KDM1A, CNIH4, TPM4, SLC7A5, SPATS2L, DIPK1A, TRIB1, RNF138, PARD6B, DICER1, RASSF1, WRAP73, MAP2K7, GLCE, FMR1, DLST,
HDLBP, HSP90AB1, SART1, NACA, CCDC107, ERCC4, ZNF850, POLD3, CD320, NT5E, PPM1B, IREB2, INCENP, PLA2G12A, UBE2A, ARHGDIA, FBXL5, LRBA, RNF213, THOC5, ZNF362, NUP210, MGAT4B, PCBP2, TUBD1,
INIP, ANKH, MMGT1, NUP88, DDHD1, DCTPP1, IL11, COL6A1, ATE1, IDE, NSD1, SLMAP, SKIL, MARK1, AHNAK, CALM1, MAP4K3, SRI, HPRT1, EPN2, MKI67, SRRT, RAN, KLHL15, SAT1,
AFF1, UBC, USP37, CLDN1, MAPRE3, MT-ND4, LSM1, CAMK1D, GPR63, ENSG00000284292, IGSF10, DYRK3, IFNAR2, UBE2J1, TAX1BP1, SLC25A44, N4BP2, IRF2BP2, TTL, HRH3, RRM2, PROCR, BECN1, ASH1L, CIZ1,
ZNF267, POU2F1, LAMTOR5, SYNE2, CTHRC1, ALG3, KPNA4, ETF1, AHR, GAS1, PAFAH1B2, ZXDA, RASD1, TRAP1, SERBP1, NR1D2, MUC5B, SCYL1, WWC3, AGFG1, TRAPPC10, ZNF367, VAPA, MARCHF6, ZNF12,
OR7C2, GMFB, ZNFX1, NFYA, GALNT3, EAPP, SYDE2, COXFA4, NCOA7, GPR158, ARIH1, SUGT1, LDOC1, GRIN2A, RNF25, SETD2, SRSF2, MRGBP, TAF1D, CDKN1B, FAM3C, CENPB, PPP2R5C, SNPH, RAB5C,
SNX9, GOSR2, PRDM15, PIK3C3, EP300, BNIP3, IRAK1, MARK2, DPH5, SNRNP27, RSBN1, ERGIC1, TTLL11, ZNF770, KATNAL1, SMARCC1, TBC1D20, FSTL1, SLC39A3, FBXL4, OTUD1, NHSL1, TFCP2, ELOVL7, RNASEL,
ENSG00000270299, DDX3X, DBT, ZNF317, HK1, ACBD5, CEP55, DIS3, ALG10B, NBEAL2, COG5, FASN, SETD7, CDC40, DTNBP1, ZC3HAV1, PHAF1, APH1A, ATXN3, PSMB2, PLK4, ATP6V1C1, TJP1, ENSG00000250644, SCAMP4,
WSB2, REST, EFNA4, RBM14, HOMER2, MRPL19, H4C8, RPL37A, AREL1, PPP6R3, MBNL1, ATL3, CHD2, ZCCHC12, RAP2C, MAD2L1, MSL1, OS9, ATP6V0D1, IGF2BP2, ARID1B, SMIM14, TNFRSF1A, GABRB3, ZNF451,
ANKRD16, DNMT3B, DDOST, SRFBP1, MRPS11, PYGL, SERTAD2, PCDHAC1, PLXND1, C18orf54, ARNT2, DCAF1, TOM1L2, PRSS22, RANBP6, ADSL, LSR, CHD9, CYLD, SCP2, TPCN2, PDZD8, RNPS1, SLAIN1, SPTLC2,
TXNRD2, GAN, GTF3C4, ACTR1B, ZNF652, VANGL1, HBP1, DCTN4, MLXIP, AMZ2, POMGNT2, HLA-B, FCF1, CLIP1, GOLGA1, PGAP1, ZBED5, ELK4, XRCC2, RANBP10, NUP58, SMAD7, CAAP1, HAPSTR1, FAT3,
SETD1A, HNRNPD, SCRIB, PDE4D, FNBP1L, FZD8, SHROOM3, PKD1, TNFRSF21, SEPTIN2, CACUL1, NHERF2, CRY2, GGPS1, PRKAA1, BAP1, IRAK1BP1, MEGF8, RCAN3, ESRP1, AMBRA1, YRDC, TMEM170B, CRTAP, HERPUD1,
RRAGD, MIMS1, ASF1B, CDK10, VPS13A, SH2B3, FBXL3, ZNF711, RTRAF, PRKRA, SAMD4B, DPF2, SLC25A39, CD58, DEGS1, LTAP1, INTS5, FNIP2, STYX, TAF1B, KMT2B, RPAP1, COX6A1, CCDC71L, PHF23,
ATRN, CDKN2AIP, KLHL21, NHSL3, HTRA2, NCOR1, SSU72, FBRS, UBAC2, ZFC3H1, NMD3, SPMIP1, SRCAP, B3GALT5, KPNB1, SMIM13, EPHX1, POFUT1, DOK2, MPC1, APEX2, TIPARP, SLC25A28, DDI2, DCAF8,
BROX, ATL2, MEMO1, CES2, FOXD1, BCL9L, EIF2S3, HSPA4L, PSMB4, FIGN, ARHGEF5, TRIR, PDE3B, GXYLT1, KIF2C, SHCBP1, SIRT7, PCSK1N, CALR, PANX1, ZNF502, DDX18, PER1, SLC39A10, ACAA1,
BCL7B, CENPA, COL2A1, CPD, DCK, TUSC3, ATF4, TBCEL, SLC67A2, FBXO28, URB1, PDRG1, CRY1, RFX7, SMYD2, ZNF260, TOP1, MYH9, SLC7A11, PDCD10, ZNF714, ITGB1, H2AX, ISG20L2, CCNH,
RARS1, FEM1B, ZNF189, MTMR4, TMBIM1, TPBG, ARID1A, SLC3A2, MED31, TMEM184B, ZBTB25, EIF5B, AXL, CIB2, ERI2, AP1S2, NFE2L1, HIPK2, TXNDC12, MIDN, NFE2L2, RTF1, E2F1, TIGAR, ABRAXAS2,
SCML2, LRATD2, FOXK2, ROS1, BUB3, SPTBN5, SHROOM1, PIGS, TSC22D2, HSP90AA1, F3, ZSWIM8, ACTN4, TOP2A, CMKLR1, MAP7, MTLN, SLC35F6, HNRNPUL1, ARHGAP29, MGAT1, TUBB4B, DUS3L, DNAJC10, RAB1A,
PIP4P1, TMEM254, PDZD11, EPN3, CHRAC1, HMOX2, PNMA2, ACBD3, RABGAP1, MGAT2, SRSF6, DPP7, RAVER1, CLDN7, SMAD5, NOC3L, GPR180, FRAT2, ST7L, SH3PXD2A, FOXJ2, USP9X, EFCAB14, CNOT9, RTN4,
FGF2, MPV17L2, SDF4, CASP8AP2, CEBPB, NELL2, APC, DUS1L, XYLT2, RPS6KA5, LAMC1, TAF6, WDR13, PGK1, ZNF148, APRT, FAF2, CDC25B, DPP9, RBBP8, SH3GLB1, FLNB, TENM2, CDK4, HEG1,
NUP43, DDIAS, TCAIM, RNF145, CNOT7, EIF4B, TSG101, WIPF3, SMYD5, TXLNA, GRB14, RND3, RAD9A, TET2, S100P, STMP1, RAPH1, TNFRSF10B, COPS2, MRPS30, FBL, ZFP91, CMTM3, SMARCC2, MAPK6,
COBL, ERP44, PARP1, WASF2, CBFB, RNF150, IP6K1, RHOC, THBS2, RAD21, SLC24A2, HNRNPA0, ERBB3, CXCL6, SPEN, NUP42, PELI2, SF3B2, MTF1, GRPEL2, SH2D4A, XPO6, TNPO2, TRIM2, STC2,
MPDU1, RBP1, CRABP2, CUX2, ARHGEF12, TNFAIP2, KLHL20, TBCD, SYNRG, RSRP1, HM13, CREB5, DCAF17, MLLT1, PPM1L, TPT1, CAMTA1, NSD2, ZMYM4, PIEZO1, TOMM70, FBXO21, SHMT2, F2R, PTPN14,
GAB1, ARCN1, DNAJB11, ACSL4, RSBN1L, ABT1, LRRC1, MCPH1, HEATR5A, ZNF264, ACSBG1, AVL9, NIBAN1, LRRC8E, NUCLEOLIN, CNTNAP2, PPDPF, ATP13A5, SLC26A6, XKR8, ATG16L1, SYF2, TSKU, PRR12, PHF20L1,
TENT5A, NMUR2, TTC39B, ATN1, TUBA1C, MTCL2, PCNP, RNPEPL1, TMEM109, FZD7, HS2ST1, MRPL37, AMD1, ZCRB1, SMC2, KHDRBS1, CDH3, REPIN1, MOB1B, TMPPE, ABI1, ARMH3, SLC7A1, GDI2, HK2,
PBLD, GPI, ZNF462, BTG3, ARHGEF18, OXA1L, MLEC, SKIDA1, ZMYM2

microRNA: hsa-miR-302a-3p
